Organism: Bos taurus
Source: Gene Ontology annotations
Aspect: biological process
Evidence codes: IBA biological aspect of ancestor

Genes annotated directly (1):
- TTK (TTK protein kinase): involved in, IBA

GO term: meiotic spindle assembly checkpoint signaling
A signal transduction process that contributes to a meiotic spindle assembly checkpoint, that delays the metaphase/anaphase transition of a meiotic cell cycle until the spindle is correctly assembled and chromosomes are attached to the spindle.
Identifier: GO:0033316
Synonyms: meiotic spindle assembly checkpoint; signal transduction involved in meiotic spindle assembly checkpoint
Parent terms: is a meiotic spindle checkpoint signaling; is a spindle assembly checkpoint signaling
